limb development (GO:0060173)
Mus musculus, miEAA, GO Annotations indirect mature

microRNAs (135):
mmu-let-7b-5p, mmu-miR-100-5p, mmu-miR-106a-5p, mmu-miR-1192, mmu-miR-1195, mmu-miR-1199-5p, mmu-miR-122-5p, mmu-miR-124-3p, mmu-miR-125b-2-3p, mmu-miR-1264-3p, mmu-miR-126a-5p, mmu-miR-129-5p, mmu-miR-1298-5p, mmu-miR-130a-3p, mmu-miR-130b-3p, mmu-miR-136-5p, mmu-miR-139-5p, mmu-miR-149-5p, mmu-miR-15a-5p, mmu-miR-17-5p, mmu-miR-181a-5p, mmu-miR-181b-5p, mmu-miR-181c-5p, mmu-miR-181d-5p, mmu-miR-185-5p,
mmu-miR-186-5p, mmu-miR-1896, mmu-miR-1912-3p, mmu-miR-1930-5p, mmu-miR-1941-3p, mmu-miR-1943-5p, mmu-miR-1950, mmu-miR-1971, mmu-miR-1981-5p, mmu-miR-1983, mmu-miR-1a-3p, mmu-miR-200a-3p, mmu-miR-200c-3p, mmu-miR-203-5p, mmu-miR-206-3p, mmu-miR-20a-5p, mmu-miR-210-3p, mmu-miR-212-5p, mmu-miR-223-3p, mmu-miR-224-5p, mmu-miR-26a-5p, mmu-miR-297a-5p, mmu-miR-297b-3p, mmu-miR-301b-3p, mmu-miR-3059-5p,
mmu-miR-3065-5p, mmu-miR-3082-5p, mmu-miR-3089-5p, mmu-miR-30e-5p, mmu-miR-31-5p, mmu-miR-3110-5p, mmu-miR-323-3p, mmu-miR-324-3p, mmu-miR-329-3p, mmu-miR-335-3p, mmu-miR-337-3p, mmu-miR-340-5p, mmu-miR-342-3p, mmu-miR-343, mmu-miR-344d-3p, mmu-miR-344e-3p, mmu-miR-3473a, mmu-miR-34b-5p, mmu-miR-3572-3p, mmu-miR-362-3p, mmu-miR-369-3p, mmu-miR-370-3p, mmu-miR-374b-5p, mmu-miR-377-3p, mmu-miR-3963,
mmu-miR-410-3p, mmu-miR-412-3p, mmu-miR-421-3p, mmu-miR-425-5p, mmu-miR-434-3p, mmu-miR-448-3p, mmu-miR-448-5p, mmu-miR-466a-3p, mmu-miR-466d-3p, mmu-miR-466d-5p, mmu-miR-466e-3p, mmu-miR-466f, mmu-miR-466h-5p, mmu-miR-466i-3p, mmu-miR-466i-5p, mmu-miR-466j, mmu-miR-466k, mmu-miR-466l-3p, mmu-miR-466l-5p, mmu-miR-466m-5p, mmu-miR-466n-3p, mmu-miR-466n-5p, mmu-miR-467g, mmu-miR-470-5p, mmu-miR-495-3p,
mmu-miR-5101, mmu-miR-511-3p, mmu-miR-5125, mmu-miR-5135, mmu-miR-546, mmu-miR-653-5p, mmu-miR-665-3p, mmu-miR-669a-3-3p, mmu-miR-669a-3p, mmu-miR-669h-3p, mmu-miR-669i, mmu-miR-669j, mmu-miR-669k-3p, mmu-miR-669m-3p, mmu-miR-669m-5p, mmu-miR-669o-3p, mmu-miR-675-3p, mmu-miR-680, mmu-miR-686, mmu-miR-687, mmu-miR-690, mmu-miR-691, mmu-miR-703, mmu-miR-713, mmu-miR-721,
mmu-miR-741-3p, mmu-miR-758-3p, mmu-miR-760-5p, mmu-miR-7b-5p, mmu-miR-804, mmu-miR-882, mmu-miR-9-5p, mmu-miR-93-5p, mmu-miR-99a-5p, mmu-miR-99b-5p
